# DCC

Organism: Homo sapiens
Source: Harmonizome dataset Pathway Commons Protein-Protein Interactions
Set type: interacting protein
Association: protein-protein associations from low-throughput or high-throughput protein-protein interaction data
Measurement: association by data aggregation

DCC netrin 1 receptor. This gene encodes a netrin 1 receptor. The transmembrane protein is a member of the immunoglobulin superfamily of cell adhesion molecules, and mediates axon guidance of neuronal growth cones towards sources of netrin 1 ligand. The cytoplasmic tail interacts with the tyrosine kinases Src and focal adhesion kinase (FAK, also known as PTK2) to mediate axon attraction. The protein partially localizes to lipid rafts, and induces apoptosis in the absence of ligand. The protein functions as a tumor suppressor, and is frequently mutated or downregulated in colorectal cancer and esophageal carcinoma. [provided by RefSeq, Oct 2009] (NCBI Entrez Gene Database, 1630)

Genes (143):
- ADORA2B (adenosine A2b receptor)
- ALB (albumin)
- AP4E1 (adaptor related protein complex 4 subunit epsilon 1)
- APOA1 (apolipoprotein A1)
- APOA2 (apolipoprotein A2)
- APOA4 (apolipoprotein A4)
- APOC1 (apolipoprotein C1)
- APOC3 (apolipoprotein C3)
- APOE (apolipoprotein E)
- APPL1 (adaptor protein, phosphotyrosine interacting with PH domain and leucine zipper 1)
- AR (androgen receptor)
- BARD1 (BRCA1 associated RING domain 1)
- BBC3 (BCL2 binding component 3)
- CABLES1 (Cdk5 and Abl enzyme substrate 1)
- CAMTA1 (calmodulin binding transcription activator 1)
- CASP3 (caspase 3)
- CASP9 (caspase 9)
- CDC42 (cell division cycle 42)
- CEP44 (centrosomal protein 44)
- CLCA2 (chloride channel accessory 2)
- CNOT1 (CCR4-NOT transcription complex subunit 1)
- CROT (carnitine O-octanoyltransferase)
- DGKG (diacylglycerol kinase gamma)
- DICER1 (dicer 1, ribonuclease III)
- DMD (dystrophin)
- DVL1 (dishevelled segment polarity protein 1)
- DVL2 (dishevelled segment polarity protein 2)
- DVL3 (dishevelled segment polarity protein 3)
- E2F1 (E2F transcription factor 1)
- EIF1AX (eukaryotic translation initiation factor 1A X-linked)
- EIF2A (eukaryotic translation initiation factor 2A)
- EIF2B1 (eukaryotic translation initiation factor 2B subunit alpha)
- EIF2B2 (eukaryotic translation initiation factor 2B subunit beta)
- EIF2B4 (eukaryotic translation initiation factor 2B subunit delta)
- EIF2S1 (eukaryotic translation initiation factor 2 subunit alpha)
- EIF2S2 (eukaryotic translation initiation factor 2 subunit beta)
- EIF2S3 (eukaryotic translation initiation factor 2 subunit gamma)
- EIF3E (eukaryotic translation initiation factor 3 subunit E)
- EIF4E (eukaryotic translation initiation factor 4E)
- EIF4E3 (eukaryotic translation initiation factor 4E family member 3)
- EIF5A2 (eukaryotic translation initiation factor 5A2)
- EZR (ezrin)
- F2 (coagulation factor II, thrombin)
- FYN (FYN proto-oncogene, Src family tyrosine kinase)
- GCN1 (GCN1 activator of EIF2AK4)
- GRAP2 (GRB2 related adaptor protein 2)
- HBA2 (hemoglobin subunit alpha 2)
- ITGA2 (integrin subunit alpha 2)
- ITGB5 (integrin subunit beta 5)
- JARID2 (jumonji and AT-rich interaction domain containing 2)
- KRT1 (keratin 1)
- KRT10 (keratin 10)
- LAT (linker for activation of T cells)
- LDB3 (LIM domain binding 3)
- MAP1B (microtubule associated protein 1B)
- MAP2K1 (mitogen-activated protein kinase kinase 1)
- MAP2K2 (mitogen-activated protein kinase kinase 2)
- MAPK1 (mitogen-activated protein kinase 1)
- MAPK3 (mitogen-activated protein kinase 3)
- MAZ (MYC associated zinc finger protein)
- MYL4 (myosin light chain 4)
- MYLK3 (myosin light chain kinase 3)
- MYO10 (myosin X)
- NCK1 (NCK adaptor protein 1)
- NFATC2 (nuclear factor of activated T cells 2)
- NFATC3 (nuclear factor of activated T cells 3)
- NFATC4 (nuclear factor of activated T cells 4)
- NLRC4 (NLR family CARD domain containing 4)
- NPHS1 (NPHS1 adhesion molecule, nephrin)
- NTN1 (netrin 1)
- NTN4 (netrin 4)
- PALB2 (partner and localizer of BRCA2)
- PCED1B (PC-esterase domain containing 1B)
- PDZRN4 (PDZ domain containing ring finger 4)
- PEG3 (paternally expressed 3)
- PIK3C2A (phosphatidylinositol-4-phosphate 3-kinase catalytic subunit type 2 alpha)
- PIK3C2B (phosphatidylinositol-4-phosphate 3-kinase catalytic subunit type 2 beta)
- PIK3CA (phosphatidylinositol-4,5-bisphosphate 3-kinase catalytic subunit alpha)
- PIK3CB (phosphatidylinositol-4,5-bisphosphate 3-kinase catalytic subunit beta)
- PIK3CD (phosphatidylinositol-4,5-bisphosphate 3-kinase catalytic subunit delta)
- PIK3CG (phosphatidylinositol-4,5-bisphosphate 3-kinase catalytic subunit gamma)
- PIK3R1 (phosphoinositide-3-kinase regulatory subunit 1)
- PIK3R2 (phosphoinositide-3-kinase regulatory subunit 2)
- PIK3R3 (phosphoinositide-3-kinase regulatory subunit 3)
- PIK3R5 (phosphoinositide-3-kinase regulatory subunit 5)
- PIP4K2A (phosphatidylinositol-5-phosphate 4-kinase type 2 alpha)
- PIP4K2B (phosphatidylinositol-5-phosphate 4-kinase type 2 beta)
- PIP5K1A (phosphatidylinositol-4-phosphate 5-kinase type 1 alpha)
- PIP5K1B (phosphatidylinositol-4-phosphate 5-kinase type 1 beta)
- PIP5K1C (phosphatidylinositol-4-phosphate 5-kinase type 1 gamma)
- PITPNA (phosphatidylinositol transfer protein alpha)
- PLCG1 (phospholipase C gamma 1)
- PLCG2 (phospholipase C gamma 2)
- PRSS1 (serine protease 1)
- PTEN (phosphatase and tensin homolog)
- PTK2 (protein tyrosine kinase 2)
- PTK2B (protein tyrosine kinase 2 beta)
- QTRT2 (queuine tRNA-ribosyltransferase accessory subunit 2)
- RAC1 (Rac family small GTPase 1)
- RAC2 (Rac family small GTPase 2)
- RANBP3 (RAN binding protein 3)
- RESF1 (retroelement silencing factor 1)
- RHOA (ras homolog family member A)
- RHOB (ras homolog family member B)
- RHOC (ras homolog family member C)
- RHOU (ras homolog family member U)
- ROBO1 (roundabout guidance receptor 1)
- RPL10A (ribosomal protein L10a)
- RPL13 (ribosomal protein L13)
- RPL23 (ribosomal protein L23)
- RPL28 (ribosomal protein L28)
- RPL38 (ribosomal protein L38)
- RPL5 (ribosomal protein L5)
- RPS10 (ribosomal protein S10)
- RPS13 (ribosomal protein S13)
- RPS23 (ribosomal protein S23)
- RPS24 (ribosomal protein S24)
- RPS4X (ribosomal protein S4 X-linked)
- RPS6 (ribosomal protein S6)
- SCN5A (sodium voltage-gated channel alpha subunit 5)
- SETX (senataxin)
- SGO2 (shugoshin 2)
- SIAH1 (siah E3 ubiquitin protein ligase 1)
- SIAH2 (siah E3 ubiquitin protein ligase 2)
- SLA2 (Src like adaptor 2)
- SLC1A5 (solute carrier family 1 member 5)
- SLC25A13 (solute carrier family 25 member 13)
- SLC9A8 (solute carrier family 9 member A8)
- SLIT1 (slit guidance ligand 1)
- SLIT2 (slit guidance ligand 2)
- SLIT3 (slit guidance ligand 3)
- SORBS3 (sorbin and SH3 domain containing 3)
- SPAST (spastin)
- SPATA31A7 (SPATA31 subfamily A member 7)
- SRC (SRC proto-oncogene, non-receptor tyrosine kinase)
- THRAP3 (thyroid hormone receptor associated protein 3)
- TIAM1 (TIAM Rac1 associated GEF 1)
- TLN2 (talin 2)
- TRAPPC11 (trafficking protein particle complex subunit 11)
- TRIO (trio Rho guanine nucleotide exchange factor)
- TTN (titin)
- UBC (ubiquitin C)
- VASP (vasodilator stimulated phosphoprotein)

Link: http://www.ncbi.nlm.nih.gov/gene/1630
